# 1-acylglycerophosphocholine O-acyltransferase activity

Organism: Caenorhabditis elegans
Source: Gene Ontology annotations
Aspect: molecular function
Evidence codes: IBA biological aspect of ancestor; IEA electronic annotation

Catalysis of the reaction: 1-acyl-sn-glycero-3-phosphocholine + acyl-CoA = phosphatidylcholine + CoA.

Genes annotated directly (2):
- acl-3 (Tafazzin family protein): enables, IBA
- mboa-6 (Lysophospholipid acyltransferase 5): enables, IEA; IBA

Identifier: GO:0047184
Parent terms: is a acyltransferase activity, transferring groups other than amino-acyl groups
